GO term: orotidine-5'-phosphate decarboxylase activity
Species: Caenorhabditis elegans
Database: Gene Ontology annotations
Description: Catalysis of the reaction: H+ + orotidine 5'-phosphate = CO2 + UMP.
Identifier: GO:0004590
Parent terms: is a carboxy-lyase activity
Aspect: molecular function
Evidence codes: IBA biological aspect of ancestor; IDA direct assay; IEA electronic annotation

Genes annotated directly (2):
- R12E2.11 (Orotate phosphoribosyltransferase): enables, IBA
- umps-1 (Orotidine 5'-phosphate decarboxylase): enables, IDA PMID:19645718; IEA; IBA
